Organism: Homo sapiens
Source: Probes & Drugs

Targets (6):
- PTGDR (prostaglandin D2 receptor): biochemical pActivity 5.43
- PTGER1 (prostaglandin E receptor 1): biochemical pActivity 7.44
- PTGER2 (prostaglandin E receptor 2): biochemical pActivity 7.78
- PTGER3 (prostaglandin E receptor 3): biochemical pActivity 8.7
- PTGER4 (prostaglandin E receptor 4): biochemical pActivity 9.66
- PTGIR (prostaglandin I2 receptor): biochemical pActivity 6.5

Compound: PGE1
